Organism: Mus musculus
Source: MSigDB 2026.2.Mm, Mammalian Phenotype Ontology

Members (9):
- Col6a1 (collagen, type VI, alpha 1)
- Stim1 (stromal interaction molecule 1)
- Des (desmin)
- Dysf (dysferlin)
- Gt(ROSA)26Sor (gene trap ROSA 26, Philippe Soriano)
- Vcp (valosin containing protein)
- Lama2 (laminin, alpha 2)
- Dmd (dystrophin, muscular dystrophy)
- Large1 (LARGE xylosyl- and glucuronyltransferase 1)

Gene list: MP_SKELETAL_MUSCLE_ENDOMYSIAL_FIBROSIS
replacement of the layer of connective tissue that ensheaths a muscle fiber by fibrous tissue resulting in separation of individual fibers
Exact source: MP:0009420
